Organism: Rattus norvegicus
Source: Gene Ontology annotations
Aspect: biological process
Evidence codes: IEP expression pattern; ISO sequence orthology

Genes annotated directly (5):
- Bcl2l1 (Bcl2-like 1): involved in, IEP PMID:22293409
- Cd40 (CD40 molecule): involved in, IEP PMID:21649646
- Nanog (Nanog homeobox): involved in, IEP PMID:24855555
- Gsk3b (glycogen synthase kinase 3 beta): involved in, IEP PMID:17952604
- Mt2 (metallothionein 2): involved in, ISO

Further genes annotated to more specific terms (5):
- Epo (erythropoietin)
- Epor (erythropoietin receptor)
- Jak2 (Janus kinase 2)
- Kit (KIT proto-oncogene receptor tyrosine kinase)
- Stat5b (signal transducer and activator of transcription 5B)

GO term: cellular response to erythropoietin
Any process that results in a change in state or activity of a cell (in terms of movement, secretion, enzyme production, gene expression, etc.) as a result of an erythropoietin stimulus.
Identifier: GO:0036018
Parent terms: is a response to erythropoietin; is a cellular response to cytokine stimulus
Child terms with annotated genes: erythropoietin-mediated signaling pathway (5)
